# exogenous protein binding

Organism: Homo sapiens
Source: Gene Ontology annotations
Aspect: molecular function
Evidence codes: IDA direct assay; IMP mutant phenotype

Binding to a protein or protein complex from a different species, for example a pathogen molecule binding to a host protein.

Genes annotated directly (3):
- ALB (albumin): enables, IDA PMID:16394536
- ANP32A (acidic nuclear phosphoprotein 32 family member A): enables, IMP (has input UniProtKB:P03467) PMID:35639917
- SLC3A2 (solute carrier family 3 member 2): enables, IDA PMID:30341327; IDA PMID:34294905

Further genes annotated to more specific terms (37):
- DPP4 (dipeptidyl peptidase 4)
- SIVA1 (SIVA1 apoptosis inducing factor)
- PLSCR1 (phospholipid scramblase 1)
- CD4 (CD4 molecule)
- TYRO3 (TYRO3 protein tyrosine kinase)
- CLDN9 (claudin 9)
- SLAMF1 (signaling lymphocytic activation molecule family member 1)
- LRP1 (LDL receptor related protein 1)
- CR2 (complement C3d receptor 2)
- MYH10 (myosin heavy chain 10)
- CD209 (CD209 molecule)
- NECTIN1 (nectin cell adhesion molecule 1)
- CLDN1 (claudin 1)
- NECTIN2 (nectin cell adhesion molecule 2)
- XPR1 (xenotropic and polytropic retrovirus receptor 1)
- AXL (AXL receptor tyrosine kinase)
- CD55 (CD55 molecule (Cromer blood group))
- BSG (basigin (Ok blood group))
- SLC20A2 (solute carrier family 20 member 2)
- LRP4 (LDL receptor related protein 4)
- CLEC5A (C-type lectin domain containing 5A)
- CCR5 (C-C motif chemokine receptor 5)
- VLDLR (very low density lipoprotein receptor)
- DAG1 (dystroglycan 1)
- CLEC4M (C-type lectin domain family 4 member M)
- CLEC4G (C-type lectin domain family 4 member G)
- HYAL2 (hyaluronidase 2)
- ACE2 (angiotensin converting enzyme 2)
- HAVCR1 (hepatitis A virus cellular receptor 1)
- PVR (PVR cell adhesion molecule)
- CLDN6 (claudin 6)
- MYH9 (myosin heavy chain 9)
- SLC7A1 (solute carrier family 7 member 1)
- GPR15 (G protein-coupled receptor 15)
- ILF3 (interleukin enhancer binding factor 3)
- CXCR4 (C-X-C motif chemokine receptor 4)
- CD81 (CD81 molecule)

Identifier: GO:0140272
Parent terms: is a protein binding
Child terms with annotated genes: virus receptor activity (37); virus coreceptor activity (1)
